# protein localization to organelle (GO:0033365)

Organism: Caenorhabditis elegans
Source: WormEnrichr library GO Biological Process AutoRIF
Set type: genes linked to the term through PubMed papers that mention both

Genes (186):
egl-1, hda-4, mec-10, unc-77, vps-39, pgl-3, ajm-1, pph-5, clic-1, ctr-9, pbo-4, ccpp-1, sand-1, rab-7, glh-1, ham-1, lrk-1, egl-19, tax-6, hsp-4, him-10, sir-2.1, rei-1, rabx-5, xbx-1,
cgh-1, cdc-73, lov-1, mdf-1, unc-6, hid-1, daf-11, osm-5, mua-6, prde-1, cki-1, zyg-12, xbp-1, exc-4, lin-3, farl-11, glh-4, cah-1, myrf-1, fem-1, maco-1, hlh-30, gei-17, daf-25, unc-84,
catp-5, patr-1, mdt-28, che-11, air-2, cbp-1, sun-1, sep-1, gcy-12, trak-1, unc-79, pat-4, mml-1, par-5, npp-15, atgl-1, tax-2, kin-19, rab-5, unc-68, dyn-1, tax-4, unc-41, ocr-2, pgl-1,
unc-23, mec-6, gld-1, nlf-1, ptrn-1, acs-4, rtfo-1, leo-1, unc-43, tcc-1, skpt-1, npp-11, enu-3.6, mtm-1, cdk-1, cah-6, C30H6.8, skn-1, figl-1, goa-1, daf-6, osm-9, daf-2, ifet-1, spe-27,
ehbp-1, dlk-1, unc-101, spe-44, dyf-19, lin-23, trx-3, lig-4, cnb-1, lst-4, cdka-1, ins-22, mxl-2, rab-8, arf-1, tbc-2, piki-1, unc-52, snpc-4, hsf-1, smo-1, rle-1, spe-38, mdl-1, spe-41,
cil-7, ztf-8, lars-1, lgg-1, unc-5, lmp-1, unc-116, nhx-2, myrf-2, lmn-1, gpr-1, mex-3, fbf-1, unc-97, spe-6, let-23, che-1, wrm-1, puf-8, snt-1, unc-80, mel-28, cccp-1, hal-3, lin-5,
nca-2, F46C5.9, lgg-2, mig-14, vab-3, pmk-1, pkd-2, mec-4, rab-10, che-2, tra-3, daf-10, hif-1, egl-4, agef-1, dyf-11, catp-6, icd-1, daf-16, alfa-1, pafo-1, ina-1, prx-1, sir-2.4, catp-7,
glo-3, ced-9, spe-47, poml-1, pbo-1, exl-1, enu-3.1, eff-1, car-1, atfs-1, che-13
